microRNA set: AGTPBP1
Species: Homo sapiens
Database: miEAA, NPInter precursor

microRNAs (1):
- hsa-mir-194-2
